Set: LYN
Species: Homo sapiens
Database: Harmonizome dataset KEA Substrates of Kinases
Description: LYN proto-oncogene, Src family tyrosine kinase. This gene encodes a tyrosine protein kinase, which maybe involved in the regulation of mast cell degranulation, and erythroid differentiation. Alternatively spliced transcript variants encoding different isoforms have been found for this gene. [provided by RefSeq, Jul 2011] (NCBI Entrez Gene Database, 4067)
Link: http://www.ncbi.nlm.nih.gov/gene/4067
Set type: kinase
Association: substrate-kinase associations from low-throughput or high-throughput phosphoproteomics data
Measurement: association by data aggregation

Genes (98):
ABL1, ADAM15, ARFGAP2, ATXN2L, BCR, BTK, CASP8, CD19, CD22, CD33, CD5, CD79A, CD79B, CDK1, CDK2, CDK4, CDKN1B, CEACAM1, CSF1R, CSF2RB, CSF3R, CSNK2A1, DAB1, DAPP1, DBNL,
DOK1, DOK2, EMB, EPOR, ERBB2, FCER1G, FCGR2A, FCGR2B, FCGR2C, FLT4, FYB1, FYN, GCSAM, GRB10, GRIA2, HCK, HCLS1, INSR, IRS1, JAK2, KIT, LAIR1, LAT2, LCP2, LPXN,
LY96, LYN, MAP2, MAP4K1, MATK, MET, MPZL1, MS4A1, MUC1, NMT1, NTRK2, PAG1, PAK2, PDGFRB, PDIA3, PEAK1, PECAM1, PIK3CG, PLCG1, PLCG2, PPP1R8, PRKCD, PTEN, PTGS2, PTK2B,
PTK6, PTPN6, RAF1, RET, RGS16, SLAMF1, SLC4A1, SNCA, SPHK1, SPHK2, SRC, STAM2, STAT5A, STOML2, SYK, TBC1D15, TOM1L1, TRIM28, TRPV4, TUBA1A, TXK, WAS, ZAP70
